Organism: Homo sapiens
Source: Human Phenotype Ontology gene annotations

Genes with this phenotype in their diseases (4):
- MYH11 (myosin heavy chain 11): Megacystis-microcolon-intestinal hypoperistalsis syndrome (ORPHA:2241, occasional)
- LMOD1 (leiomodin 1): Megacystis-microcolon-intestinal hypoperistalsis syndrome (ORPHA:2241, occasional)
- ACTG2 (actin gamma 2, smooth muscle): Megacystis-microcolon-intestinal hypoperistalsis syndrome (ORPHA:2241, occasional)
- MYLK (myosin light chain kinase): Megacystis-microcolon-intestinal hypoperistalsis syndrome (ORPHA:2241, occasional)

Further genes annotated to more specific terms (11):
- SOX6 (SRY-box transcription factor 6)
- TSC2 (TSC complex subunit 2)
- PTCH2 (patched 2)
- PTCH1 (patched 1)
- SUFU (SUFU negative regulator of hedgehog signaling)
- TSC1 (TSC complex subunit 1)
- PRKAR1A (protein kinase cAMP-dependent type I regulatory subunit alpha)
- MYH8 (myosin heavy chain 8)
- IFNG (interferon gamma)
- PDE11A (phosphodiesterase 11A)
- KCTD1 (potassium channel tetramerization domain containing 1)

Phenotype: Neoplasm of the heart
A tumor (abnormal growth of tissue) of the heart.
Identifier: HP:0100544
Synonyms: Cardiac neoplasm; Heart tumor; Heart tumour
Parent terms: is a Abnormal heart morphology; is a Neoplasm by anatomical site
Child terms with annotated genes: Cardiac rhabdomyoma (5); Cardiac fibroma (3); Cardiac myxoma (4)
